spinocerebellar ataxia 7
Drosophila melanogaster, Alliance of Genome Resources disease annotations

An autosomal dominant cerebellar ataxia that is characterized by ataxia, progressive vision loss, and failure to thrive, has material basis in mutation in the ATXN7 gene.

Identifier: DOID:0050958
Synonyms: ADCA, type II; autosomal dominant cerebellar ataxia, type II; olivopontocerebellar atrophy 3; olivopontocerebellar atrophy III; OPCA3; OPCA III
Parent terms: is a autosomal dominant cerebellar ataxia; is a olivopontocerebellar atrophy

Associated genes (1):
- Atxn7 (Ataxin 7): implicated, CEA (P{KK110634}unspecified) PMID:38906973
